Compound: mirtazapine
Species: Homo sapiens
Database: DSigDB
Evidence: ChEMBL activity

Targets (3):
- CYP2C19 (cytochrome P450 family 2 subfamily C member 19): Potency 50.1 nM; AC50 50.12 nM
- CYP2C9 (cytochrome P450 family 2 subfamily C member 9): AC50 50.12 nM; Potency 50.1 nM
- CYP2D6 (cytochrome P450 family 2 subfamily D member 6 (gene/pseudogene)): AC50 501.19 nM; Potency 501.2 nM
